Organism: Homo sapiens
Source: Enrichr library lncHUB lncRNA Co-Expression
Set type: genes whose expression correlates most with the named gene across public RNA-seq samples
Resource: https://amp.pharm.mssm.edu/lnchub/

Genes (100):
PARVB, MC1R, ANXA5, PRAME, ABL2, ZNF749, RPUSD3, EXTL1, PPT2-EGFL8, TRIM51, CAPN3, ACOT7, ALX1, FNTB, TP53TG3E, PAX3, TFAP2A, IGSF11, PLOD3, TYR, MLANA, GYPC, MFSD12, PHACTR1, TIMM50,
PLXNA1, SLC45A2, OTUD7B, PMEL, TRIB2, MMP17, ITPKB, POLR3G, FBXO7, MAD1L1, HPS4, TEKTIP1, RGS20, FMN1, FARP2, HPS5, MOK, SOX10, TRPV2, FOXD3, TRIM63, WDFY1, C11orf24, VAT1, PPT2,
TMEM201, TSPAN10, MAP3K11, ARHGEF11, ABCD1, ANKRD53, SNX8, PKNOX2, MYO10, SDCBP, TBC1D16, TBC1D7, ZNF280A, TP53TG3F, GPR143, SAMM50, AP1S2, ST3GAL6, CA14, PSEN2, TRPM1, SHC4, GLMP, TP53TG3C, NRP2,
PIR, CEP295NL, EDNRB, CDK2, FAM167B, MYEF2, LZTS1, TP53TG3, CABLES1, CHCHD6, TP53TG3D, KIAA0930, WIPI1, CLCN7, C10orf90, AGPAT1, BCAS3, HMCN1, RAB38, MITF, SLC24A5, RENBP, TP53TG3B, SNCA, VPS33B

Gene set: ATP6V1B1-AS1
